# esrrb

Organism: Homo sapiens
Source: Harmonizome dataset GeneRIF Biological Term Annotations
Set type: biological term
Association: gene-biological term associations from literature-supported statements describing functions of genes
Measurement: association by literature curation

estrogen-related receptor beta. This gene encodes a protein with similarity to the estrogen receptor. Its function is unknown; however, a similar protein in mouse plays an essential role in placental development. [provided by RefSeq, Jul 2008] (NCBI Entrez Gene Database, 2103)

Genes (8):
NANOG, MAOA, PRKN, ESRRA, POU5F1, ESRRB, ESRRG, MAOB
